GO term: positive regulation of gamma-aminobutyric acid secretion
Species: Mus musculus
Database: Gene Ontology annotations
Description: Any process that activates or increases the frequency, rate or extent of the regulated release of gamma-aminobutyric acid.
Identifier: GO:0014054
Synonyms: positive regulation of GABA secretion; up regulation of gamma-aminobutyric acid secretion; up-regulation of gamma-aminobutyric acid secretion; upregulation of gamma-aminobutyric acid secretion
Parent terms: is a regulation of gamma-aminobutyric acid secretion; is a positive regulation of organic acid transport; is a positive regulation of secretion; is a positive regulation of amino acid transport
Regulates: positively regulates gamma-aminobutyric acid secretion
Aspect: biological process
Evidence codes: IEA electronic annotation; IMP mutant phenotype; ISO sequence orthology

Genes annotated directly (7):
- Grik1 (glutamate receptor, ionotropic, kainate 1): acts upstream of or within, IMP (positively regulates gamma-aminobutyric acid secretion) PMID:17245443
- Htr2c (5-hydroxytryptamine (serotonin) receptor 2C): involved in, ISO
- Htr6 (5-hydroxytryptamine (serotonin) receptor 6): involved in, ISO
- Ntsr1 (neurotensin receptor 1): involved in, ISO; IEA
- P2rx7 (purinergic receptor P2X, ligand-gated ion channel, 7): acts upstream of or within, IMP (positively regulates gamma-aminobutyric acid secretion) PMID:15640761
- Slc6a1 (solute carrier family 6 (neurotransmitter transporter, GABA), member 1): involved in, ISO
- Trh (thyrotropin releasing hormone): involved in, ISO; IEA
